Gene list: variable body spotting
Species: Mus musculus (genes given as human orthologs)
Database: Harmonizome dataset MPO Gene-Phenotype Associations
Description: the appearance of patches of white fur at random on the coat (Mammalian Phenotype Ontology, MP_0002940)
Link: http://www.informatics.jax.org/searches/Phat.cgi?id=MP:0002940
Set type: phenotype
Association: gene-phenotype associations from phenotyping studies of knockout mice
Measurement: association by various assays depending on phenotype

Genes (11):
FREM2, PAX3, EDN3, MITF, KITLG, KIT, SOX10, DOCK7, EDNRB, SNAI2, NSDHL
